Gene set: Frontonasal dysplasia-severe microphthalmia-severe facial clefting syndrome ORPHA:306542
Species: Homo sapiens
Database: Enrichr library Orphanet Augmented 2021
Set type: genes associated with a disease
Resource: http://www.orphadata.org/

Genes (101):
- HOXD9 (homeobox D9)
- SMARCA1 (SNF2 related chromatin remodeling ATPase 1)
- HMGA2 (high mobility group AT-hook 2)
- HOXD4 (homeobox D4)
- IRS4 (insulin receptor substrate 4)
- TEX15 (testis expressed 15, meiosis and synapsis associated)
- PIMREG (PICALM interacting mitotic regulator)
- TEAD1 (TEA domain transcription factor 1)
- SIX1 (SIX homeobox 1)
- ENAH (ENAH actin regulator)
- SYDE1 (synapse defective Rho GTPase activating protein 1)
- GNG12 (G protein subunit gamma 12)
- TCEAL9 (transcription elongation factor A like 9)
- CACNA2D1 (calcium voltage-gated channel auxiliary subunit alpha2delta 1)
- ALX1 (ALX homeobox 1)
- PCOLCE2 (procollagen C-endopeptidase enhancer 2)
- LIN28B (lin-28 RNA binding posttranscriptional regulator B)
- SNX18P7 (sorting nexin 18 pseudogene 7)
- SNX7 (sorting nexin 7)
- EYA4 (EYA transcriptional coactivator and phosphatase 4)
- PAX3 (paired box 3)
- CDH2 (cadherin 2)
- KIF20A (kinesin family member 20A)
- TMEM74 (transmembrane protein 74)
- KIF7 (kinesin family member 7)
- TRIP13 (thyroid hormone receptor interactor 13)
- VAX2 (ventral anterior homeobox 2)
- IGF2BP3 (insulin like growth factor 2 mRNA binding protein 3)
- CRISPLD1 (cysteine rich secretory protein LCCL domain containing 1)
- LAMB1 (laminin subunit beta 1)
- DMRTA1 (DMRT like family A1)
- ROBO1 (roundabout guidance receptor 1)
- IGF2BP1 (insulin like growth factor 2 mRNA binding protein 1)
- DLL3 (delta like canonical Notch ligand 3)
- PRTG (protogenin)
- UCHL1 (ubiquitin C-terminal hydrolase L1)
- KIRREL1 (kirre like nephrin family adhesion molecule 1)
- TMEFF1 (transmembrane protein with EGF like and two follistatin like domains 1)
- TFAP2A (transcription factor AP-2 alpha)
- TRAM1L1 (translocation associated membrane protein 1 like 1)
- TBX20 (T-box transcription factor 20)
- TWIST1 (twist family bHLH transcription factor 1)
- HOXD8 (homeobox D8)
- LAPTM4B (lysosomal protein transmembrane 4 beta)
- FBXO17 (F-box protein 17)
- GULP1 (GULP PTB domain containing engulfment adaptor 1)
- SUSD5 (sushi domain containing 5)
- POPDC3 (popeye domain cAMP effector 3)
- DZIP1L (DAZ interacting zinc finger protein 1 like)
- LHX8 (LIM homeobox 8)
- FOXD1 (forkhead box D1)
- P3H4 (prolyl 3-hydroxylase family member 4 (inactive))
- GPX8 (glutathione peroxidase 8 (putative))
- THAP10 (THAP domain containing 10)
- SEMA3A (semaphorin 3A)
- TENM3 (teneurin transmembrane protein 3)
- FBXL21P (F-box and leucine rich repeat protein 21, pseudogene)
- FKBP10 (FKBP prolyl isomerase 10)
- ADGRL2 (adhesion G protein-coupled receptor L2)
- DEPDC1 (DEP domain containing 1)
- CALU (calumenin)
- GPR161 (G protein-coupled receptor 161)
- C1QL4 (complement C1q like 4)
- HOXD13 (homeobox D13)
- TEAD4 (TEA domain transcription factor 4)
- PRDM13 (PR/SET domain 13)
- TMSB15A (thymosin beta 15A)
- COL25A1 (collagen type XXV alpha 1 chain)
- E2F7 (E2F transcription factor 7)
- FIGN (fidgetin, microtubule severing factor)
- GLI2 (GLI family zinc finger 2)
- SPDL1 (spindle apparatus coiled-coil protein 1)
- FSTL1 (follistatin like 1)
- DZIP1 (DAZ interacting zinc finger protein 1)
- MEX3A (mex-3 RNA binding family member A)
- SLC6A15 (solute carrier family 6 member 15)
- STC2 (stanniocalcin 2)
- PLS3 (plastin 3)
- TEAD2 (TEA domain transcription factor 2)
- PITX2 (paired like homeodomain 2)
- HDAC2 (histone deacetylase 2)
- TFPI2 (tissue factor pathway inhibitor 2)
- AADAT (aminoadipate aminotransferase)
- PNPLA3 (patatin like domain 3, 1-acylglycerol-3-phosphate O-acyltransferase)
- FGD1 (FYVE, RhoGEF and PH domain containing 1)
- FOXD3 (forkhead box D3)
- FERMT2 (FERM domain containing kindlin 2)
- PHGDH (phosphoglycerate dehydrogenase)
- GBX2 (gastrulation brain homeobox 2)
- ISL1 (ISL LIM homeobox 1)
- RCN1 (reticulocalbin 1)
- MFAP2 (microfibril associated protein 2)
- SMO (smoothened, frizzled class receptor)
- TBX18 (T-box transcription factor 18)
- MID1 (midline 1)
- RAI14 (retinoic acid induced 14)
- GJC1 (gap junction protein gamma 1)
- NR0B1 (nuclear receptor subfamily 0 group B member 1)
- P3H3 (prolyl 3-hydroxylase 3)
- POGLUT2 (protein O-glucosyltransferase 2)
- PABPC4L (poly(A) binding protein cytoplasmic 4 like)
